# ADPGK

Organism: Homo sapiens
Source: miEAA, miRTarBase mature

microRNAs (5):
- hsa-miR-1-3p
- hsa-miR-24-3p
- hsa-miR-26b-5p
- hsa-miR-30a-5p
- hsa-miR-769-5p
